Set: Nuchal Bleb, Familial
Species: Homo sapiens
Database: Harmonizome dataset DisGeNET Gene-Disease Associations
Link: https://www.disgenet.org/browser/0/1/0/C0948242
Set type: disease
Association: gene-disease associations curated from genetic association studies
Measurement: genetic association by data aggregation from genome-wide association and other genetic association studies

Genes (23):
CETP, ABCA1, LEP, APOB, ZBTB7C, ADIPOQ, APOA5, TNF, TXNIP, LPL, SERPINE1, MPO, C5AR2, USF1, PON1, C3, CD59, APOA2, ATN1, APOC3, LDLR, APOA1, LEPR
